hemolytic anemia
Rattus norvegicus, Rat Genome Database disease ontology annotations

A normocytic anemia that is characterized by the rate of descruction of red blood cells exceeding the rate than they can be made.

Identifier: DOID:583
Parent terms: is a normocytic anemia
Child terms with annotated genes: Rh deficiency syndrome (1); hemolytic-uremic syndrome (46); hemoglobinuria (8); congenital hemolytic anemia (196); autoimmune hemolytic anemia (19); CD59 Deficiency (1); Glutathione Peroxidase Deficiency, Hemolytic Anemia possibly due to (1); Distal Renal Tubular Acidosis 4 with Hemolytic Anemia (2); Heme Oxygenase 1 Deficiency (1)
Evidence codes: IDA direct assay; IEP expression pattern; ISO sequence orthology

Genes annotated directly (45):
- A2m (alpha-2-macroglobulin): IDA PMID:11952820
- Aars1 (alanyl-tRNA synthetase 1): ISO from ClinVar PMID:25741868
- Abca3 (ATP binding cassette subfamily A member 3): ISO from ClinVar PMID:25741868
- Abo (ABO, alpha 1-3-N-acetylgalactosaminyltransferase and alpha 1-3-galactosyltransferase): ISO PMID:3136561
- Acp5 (acid phosphatase 5, tartrate resistant): ISO from ClinVar PMID:21217752
- Adamts13 (ADAM metallopeptidase with thrombospondin type 1 motif, 13): ISO from ClinVar PMID:21676167
- Ak1 (adenylate kinase 1): ISO PMID:10233365
- Alas2 (5'-aminolevulinate synthase 2): IEP PMID:17082564
- Ap4m1 (adaptor related protein complex 4 subunit mu 1): ISO from ClinVar PMID:24700674
- Cd46 (CD46 molecule): ISO from ClinVar PMID:25741868
- Cfi (complement factor I): ISO from ClinVar PMID:25741868
- Clcn7 (Cl-/H+ antiporter 7): ISO from ClinVar PMID:25741868
- Col4a1 (collagen type IV alpha 1 chain): ISO from CTD PMID:23225343
- Dock11 (dedicator of cytokinesis 11): ISO from ClinVar
- Eif2ak1 (eukaryotic translation initiation factor 2 alpha kinase 1): ISO from CTD PMID:25411909
- Elac2 (elaC ribonuclease Z 2): ISO from ClinVar PMID:23849775
- Epb41 (erythrocyte membrane protein band 4.1): ISO PMID:9927493
- Epo (erythropoietin): ISO from CTD PMID:10733367
- Fas (Fas cell surface death receptor): ISO from ClinVar PMID:25741868
- Fcgr2a (Fc gamma receptor 2A): ISO PMID:15982355
- G6pd (glucose-6-phosphate dehydrogenase): ISO from ClinVar PMID:12064901; ISO from CTD PMID:2502894
- Gclc (glutamate-cysteine ligase, catalytic subunit): ISO from CTD PMID:10515893; ISO PMID:10733484
- Gnb2 (G protein subunit beta 2): ISO from ClinVar PMID:25741868
- Gpi (glucose-6-phosphate isomerase): ISO PMID:22930244; ISO from ClinVar PMID:25741868; ISO from CTD PMID:8822954
- Gsr (glutathione-disulfide reductase): ISO from CTD PMID:13931269
- Hbb-b1 (hemoglobin, beta adult major chain): ISO from ClinVar PMID:10804732
- Hmox1 (heme oxygenase 1): ISO from CTD PMID:9884342
- Hp (haptoglobin): ISO PMID:16637741
- Itpa (inosine triphosphatase): ISO from CTD PMID:20547162 | treatment, ISO PMID:21274861; ISO PMID:23933495
- Klf1 (KLF transcription factor 1): ISO from ClinVar PMID:21055716
- Lrba (LPS responsive beige-like anchor protein): ISO from ClinVar PMID:25741868
- Pfkl (phosphofructokinase, liver type): ISO from ClinVar
- Pgk1 (phosphoglycerate kinase 1): ISO PMID:16740138
- Piezo1 (piezo-type mechanosensitive ion channel component 1): ISO from ClinVar PMID:25741868
- Pkd1 (polycystin 1, transient receptor potential channel interacting): ISO from ClinVar PMID:25741868
- Pklr (pyruvate kinase L/R): ISO from ClinVar PMID:25741868
- Rhag (Rh-associated glycoprotein): ISO PMID:10467273
- Slc4a1 (solute carrier family 4 member 1 (Diego blood group)): ISO from CTD PMID:16227998; ISO from ClinVar PMID:25741868
- Smarca4 (SWI/SNF related BAF chromatin remodeling complex subunit ATPase 4): ISO from ClinVar PMID:22426308
- Sod2 (superoxide dismutase 2): ISO PMID:11304553
- Spta1 (spectrin, alpha, erythrocytic 1): ISO from ClinVar PMID:25741868
- Sptb (spectrin, beta, erythrocytic): ISO from ClinVar PMID:25741868; ISO from CTD PMID:9005995
- Tcirg1 (T-cell immune regulator 1, ATPase H+ transporting V0 subunit A3): ISO from ClinVar PMID:25741868
- Tpi1 (triosephosphate isomerase 1): ISO from CTD PMID:2876430
- Wdfy3 (WD repeat and FYVE domain containing 3): ISO from ClinVar PMID:25741868

Further genes annotated to more specific terms (227):
Aars2, Abcc6, Ackr1, Acta1, Adamts3, Add2, Aire, Alad, Alb, Ammecr1, Ank1, Ap3b1, Apob, Apoe, Arid1a, Arid1b, Arsl, Ascc1, Atp11c, Atrx, Baat, Bcl11a, C1galt1c1, C2, C3,
C3ar1, C5, Cacna1h, Cad, Calcrl, Cask, Cbl, Ccbe1, Ccl2, Ccl3, Cd36, Cd40lg, Cd59b, Cdan1, Cdc42, Cdin1, Cfb, Cfh, Cfhr1, Cftr, Chrna1, Cln5, Col1a1, Col4a3, Col4a4,
Col4a5, Cox4i2, Ctla4, Ctsa, Cttn, Cxcr4, Cyb5a, Cyb5r3, Cyp1a2, Cyp2c6, Dgke, Dhcr24, Dhodh, Diaph1, Diaph3, Dnah14, Dnase1l3, Dock8, Ehbp1l1, Epb42, Ephb4, F2, F3, Fen1, Flt4,
Flvcr1, Fos, Foxc2, Foxp3, Fzd6, Galnt14, Gata1, Gba1, Gcdh, Gch1, Gh1, Gldn, Gp1ba, Gpx1, Gss, Gstm1, Gstt1, Gusb, Hagh, Hamp, Hba-a1, Hba-a2, Hba-a3, Hbb-b2, Hbb-bs,
Hbe1, Hbg1, Hbs1l, Hfe, Hk1, Hmbs, Hras, Ifng, Igfbp3, Ikbkg, Il10, Il1a, Il1b, Il1rl1, Il1rn, Il5, Il6, Ins2, Irak4, Kcnn4, Kif19, Kif23, Lamb2, Lars2, Lbr,
Lcn2, Lpin2, Lztr1, Man2a1, Mbl2, Mdfic, Mdm2, Mgat2, Mmachc, Mocs3, Mpdu1, Mthfr, Mybphl, Myh9, Myo18a, Myom1, Myrf, Neb, Neu1, Nfe2l2, Nfkb1, Nhej1, Nkx2-5, Nos3, Notch2,
Nphp4, Nppb, Nqo1, Nsd1, Nt5c3a, Ntrk1, Pafah1b1, Pde9a, Pecam1, Pgf, Piga, Pigt, Pjvk, Pla2g7, Pla2r1, Plat, Pon1, Ppp1r15a, Prf1, Prkar1a, Prpf19, Ptpn11, Racgap1, Rapsn, Rhd,
Rit1, Rnf213, Rock2, RT1-Ba, RT1-Bb, Ryr1, Ryr3, Sec23b, Selp, Serpina11, Serpinf1, Sftpa1, Shoc2, Slc12a1, Slc14a1, Slc17a5, Slc26a3, Slc35a2, Slc7a7, Smarcal1, Smarcb1, Sos1, Sufu, Svopl, Szt2,
Tbce, Tbx1, Tert, Tfr2, Tfrc, Tgfb1, Thbd, Thsd1, Tk2, Tmem67, Tnf, Tnnt2, Tpp2, Trio, Tsen2, Tslp, Ube2q2, Ubn1, Umps, Vcam1, Vegfa, Vps13d, Vps4a, Wdr44, Wdr72,
Zmiz1, Zrsr2
